carbohydrate binding
Schizosaccharomyces pombe, Gene Ontology annotations

Binding to a carbohydrate, which includes monosaccharides, oligosaccharides and polysaccharides as well as substances derived from monosaccharides by reduction of the carbonyl group (alditols), by oxidation of one or more hydroxy groups to afford the corresponding aldehydes, ketones, or carboxylic acids, or by replacement of one or more hydroxy group(s) by a hydrogen atom. Cyclitols are generally not regarded as carbohydrates.

Identifier: GO:0030246
Synonyms: sugar binding
Parent terms: is a binding
Child terms with annotated genes: polysaccharide binding (3); monosaccharide binding (8)
Aspect: molecular function
Evidence codes: IEA electronic annotation; ISO sequence orthology

Genes annotated directly (1):
- mnl1 (alpha mannosidase Mnl1): enables, ISO

Genes annotated directly: enables, IEA (7):
- ams1 (alpha-mannosidase)
- agl1 (maltose alpha-glucosidase Agl1)
- gls2 (glucan 1,3-alpha-glucosidase Gls2)
- gto2 (alpha-glucosidase)
- gto1 (alpha-glucosidase)
- eng1 (cell septum surface endo-1,3-beta-glucanase Eng1)
- gal10 (UDP-glucose 4-epimerase/aldose 1-epimerase Gal10)

Further genes annotated to more specific terms (9):
ofd1, pgi1, gbs1, emp46, hxk1, gpt1, hxk2, cbm1, SPOM_SPCC126.08C
